Harel-Tora neurodevelopmental syndrome
Homo sapiens, Rat Genome Database disease ontology annotations

An autosomal dominant intellectual developmental disorder characterized by global developmental delay, hypotonia, delayed walking, variably impaired intellectual development with speech delay, and dysmorphic facial features that has material basis in heterozygous mutation in the ATXN7L3 gene on chromosome 17q21.

Identifier: DOID:0070711
Parent terms: is a autosomal dominant intellectual developmental disorder
Evidence codes: IAGP association of genotype and phenotype

Genes annotated directly (1):
- ATXN7L3 (ataxin 7 like 3): IAGP from OMIM; IAGP from ClinVar PMID:25741868
